# ZNF684

Organism: Homo sapiens
Source: Harmonizome dataset JASPAR Predicted Human Transcription Factor Targets 2025
Set type: transcription factor
Association: target gene-transcription factor associations predicted using known transcription factor binding site motifs
Measurement: association by computational motif search

zinc finger protein 684.  (NCBI Entrez Gene Database, 127396)

Genes (2500):
H4C15, TRPM4, LCN6, SLC39A13-AS1, ZBED1, DHRSX, TUBGCP2, TSPY10, H3C7, HSF4, TNNI3, GTPBP6, FAM9A, RNF212, TULP1, ASMTL, DBN1, ANKRD36B, ANKRD36C, LGALS9C, FDXR, SLC17A7, MAP2K2, POU2F2, RCAN1,
MBD4, CNKSR3, NSD3, CST3, PKMYT1, BOLA2B, PLPPR2, SCGB1C2, PROC, ACOX2, KLHL22, RAD21L1, UBE2QL1, PMF1-BGLAP, EDF1, CHRNE, VCY, MERTK, ERLN, GFAP, C1QTNF5, FXYD6-FXYD2, ARHGAP9, MINDY4, PPP1R1B,
KRT18, ZNF329, ALPP, CACNA1S, SLC25A37, SMARCA1, ZNF71, DHX58, KCNJ14, NTN4, PTGIR, SAP130, NT5DC3, CSAG3, AMH, ABI3, GNGT2, SRGAP2, PNMA6F, NUCKS1, TRERF1, ZNF200, DPEP2, VDR, FAM25G,
GDNF, CDC42EP5, SLC6A4, ZNF395, MBD1, C1D, GPR25, PTPRG, TSPAN32, UXT, CD99, ZBTB47, ANO1, EPS8L1, GOLT1A, ZNF275, MED16, POFUT2, MAGEA6, IFITM10, EGFL7, BRD1, SSC5D, PPAN-P2RY11, TUBGCP3,
SYNCRIP, HES7, TMUB1, CLASP1, PPP1R3F, TMC6, TMEM119, BCL11B, H2AB2, SHD, LRRC3C, SYP, ILRUN, CSNK2A2, SPIN2B, LONP1, EPOR, ZNF823, PRR20E, GDF11, AVPR2, MARCHF9, RNF39, BSDC1, UBQLN4,
PITPNA, DAAM2-AS1, PRPH2, ARMC10, ATP4A, TNIP2, P2RY8, ASAP3, TNFRSF1A, GAK, RAB3B, PRSS33, BCKDK, CCSER1, TPPP3, TMEM161B, FLII, HBP1, SPRED3, GGN, ASH1L, CT45A8, KRTAP5-11, ORC4, MKLN1,
ZIC4, KLK5, CASTOR1, ZNF524, BTBD17, PAQR7, POLD4, COPZ2, SRCIN1, FUT7, PAGE1, RPL15, PKD2L1, TBC1D28, TBX6, EDNRA, DCC, IQCF5, IGFBP6, DNAAF3, DHH, TMEM210, TNS1, IRF3, TTC21A,
ELL, RIPOR3, PRAMEF18, LCAT, POC1B-GALNT4, ATP5PD, SOX13, GAPDH, KHDC4, GPRIN2, CFAP73, HRNR, PEX11B, SSH1, RAB15, IFI30, SNX32, KIFC3, HOXC10, PMEL, STK16, GLB1L, DMTN, LAGE3, ZNF630,
NAA30, DCSTAMP, PRSS48, ENTPD8, KLHL21, KLHL26, TMEM87A, OLFM1, FGD3, PRKAR1B, LDB3, INTS13, HOXC11, DDTL, BSPH1, PDE4C, ZSWIM6, CHTF8, DERPC, TTC34, NBPF10, CACTIN, NHLH1, CTAG1B, PRAF2,
GALNT18, FAM135B, GLI1, CERS2, LGALS7B, RFPL3, FAM89B, DSC3, CIMAP1C, FAM168A, CTDSPL, ZFP37, DMPK, MRPL30, NDUFC2, SLC7A8, NACC1, KLK15, MAGEA1, POLR1A, UVRAG, MUC1, LMBR1, TMPRSS4, IRX3,
MMP1, MPG, FBXO44, FEM1C, TXNL4A, COL11A2, EIF4B, SPDYE10, ALG10B, SIRPA, CD209, HDHD3, EPHB3, STK32A, DOCK6, HOXC8, MYO1E, TCF19, CCHCR1, GFRA4, GRIN2B, STEAP3, SH2D3A, KCNH4, HNRNPA2B1,
GRIPAP1, RCOR2, SEBOX, TMCC1, TRMT2A, PATZ1, KCNE1, SPPL2A, SLC38A8, GPRIN1, SV2A, FLCN, DMAP1, LIN54, SRGAP2C, TMEM120A, MAGEH1, TSPAN2, TNFSF4, MARCHF8, SMIM44, ADCY8, PCBP3, TSTD1, PPIP5K1,
KRTAP5-1, LRRC9, INTS3, AMT, SBSN, TIMM17B, RIPK3, MYH7, MSTO1, MYORG, MYH6, ZNF274, CLINT1, TMOD3, RFX7, DPEP3, KRTAP10-10, OTOS, ATF7, PTPN7, SLC9A8, ANP32E, CWC25, TSC22D3, PRNP,
UBL4A, CRLF3, DLAT, ARL6IP5, CITED1, IP6K3, NPC1L1, ANKRD29, XPO6, CROCC2, TMEM33, LDLR, ZSCAN29, RPS19, C2CD4D, TNFSF11, MOK, TBL1Y, SFXN3, SLC41A1, NRXN3, TXN2, FBXL3, GABRB3, ZNF438,
OBP2A, PCDH1, DDAH2, SPG7, ANKRD11, CCDC187, RBM4B, SBK2, S100A4, S100A3, EPHB6, CLNS1A, MMRN2, SULT1C3, SLC6A9, SLC44A4, PRAMEF19, TNFSF15, LRRC27, STK32C, DCUN1D3, ERI2, PBXIP1, ADI1, NLK,
SCUBE1, AIM2, NPIPA2, TSEN34, FRYL, ST3GAL1, USP35, KCTD21, ACTL6B, PSMC4, TCN2, PES1, PYM1, LMAN2L, PM20D1, RSF1, SLFN11, VPS26C, KCTD19, LRRC36, FANCI, MPC1, ITSN1, ACADVL, LHX3,
CALML4, DNAJA4, SSUH2, C1QTNF8, SPSB3, CBLN1, ADAMTS4, ZZZ3, ETHE1, TM6SF2, FADS6, BUB1B-PAK6, BEX5, GLDN, RTBDN, GJA4, ITGAE, PKP3, FGFR3, ANO4, ENTREP3, TMED7-TICAM2, COMP, CERKL, GNG12,
MS4A4E, HTR1A, KCTD9, PHLDA3, FNDC5, CIMAP3, NELFE, SKIC2, JAK2, SLC12A9, CCDC185, RAMP3, TMEM160, ZNF212, KLK6, ANKRD13B, ACTC1, NTN5, ZNF333, ADGRE3, CWC27, HYAL3, NAA80, PEX16, MEGF10,
PLEC, PABIR1, FLT4, ANO6, HDDC2, TPPP2, FAM170B, AGA-DT, RRBP1, PTGER1, PLK5, FGFR1OP2, PNMA6E, ANGPTL8, PLCXD1, DESI2, PER3, FGR, SH3BP5L, GIPC1, SOS1, KCNC2, MIA3, ENDOU, GAD1,
CEACAM5, IGFALS, LRIG1, ALDH1A1, KMT2B, PIWIL3, FBXO46, IGF1R, TMEM167A, CARD9, DUSP13B, LZTS1, SLC67A1, HUNK, ZNF792, FOXO6, PLPPR3, CD151, MASTL, ANKRD18A, HID1, QRICH2, KCP, ATRX, MYOZ3,
SH2B3, EXOC3L2, PER1, NAIF1, SLC25A25, ZNF695, MAGEA2, ANKRD33, TAPBPL, NTAQ1, PABPC1L2B, CSNK1G1, SLC22A2, STARD13, MIMS2, HHIPL2, POTEF, SPMAP2, DOK4, MIURF, SEMA4D, SORD, FASTK, RAET1G, CXXC5,
MMP23B, POLR1B, IGF2BP1, PTCH1, PCSK4, MAGI3, DNLZ, GSTT2B, AKT1, SCRT1, LARP1, P4HA3, TRIM6-TRIM34, APOL2, MMP24, SNX3, CRYBB1, NPIPA8, FBXL13, WNT1, PITX3, MXRA5, KLF8, PVALB, DHPS,
CXCR3, MOCOS, GSTZ1, POMT2, USH1G, GJA8, FAM236C, LLGL1, IER2, STX10, KLF10, CERK, RFX2, FES, NDE1, MARF1, ATOSB, CHST13, PSMD10, ATG4A, ADAM10, KCNN4, IFNL4, ZNF77, OTULIN,
MYCBP2, CERS1, CHD6, IRF8, TGFBR3L, PRDM10, ADGRB1, COL8A1, ELFN2, LRRC23, ZNF527, TMEM175, S100A7, PDGFRA, GPHRA, EGFLAM, PPP4R3C, CRTAC1, TAF11L7, ACD, ELOF1, SCAI, LINGO2, MAGED4B, BCL2L2-PABPN1,
RRM2B, KLLN, MLDHR, PSAPL1, MTRR, CNGA4, FHIP1B, LHCGR, HELZ2, HNF1A, ADAMTSL5, ELMO3, WIPI1, SNX4, ISCA2, LKAAEAR1, CGB7, UNC93B1, DOCK11, RABEP2, TSEN54, FSTL1, GNG7, CPNE2, SNAP91,
FFAR1, POLK, ARHGAP12, CKM, GNL1, PARP1, EDN2, PSTK, ARPIN-AP3S2, ZNF311, CDK5RAP2, TNFRSF14, RBFA, PCYOX1, TAOK3, CEP164, G0S2, CST1, SMOX, INAFM1, ITIH5, PLEKHO2, DNAH3, CETN3, LMNB2,
MYO1F, ASB6, GJA5, EDIL3, NUP210L, CCNG1, RBP3, PLCD4, FXYD3, GNG13, CX3CR1, KDSR-DT, TMEM229B, AMN, SH2B2, SH2D1B, CASP14, DSPP, DPH1, CT45A7, RGS9BP, CDV3, TRRAP, SPNS1, ESRRB,
ST20-MTHFS, CYP2A13, DLX3, TM4SF1, IGFN1, DNA2, OR51F2, TTF2, TLN2, HSPB9, PPIL6, YY1AP1, AFAP1L2, ZNF787, APOF, PDPK1, ROPN1B, CYP1A1, ZNF316, MELTF, LINS1, MAPKAPK2, PICALM, RIC1, CTSW,
ADCY10, CIMIP3, SIX4, ZP4, RNF121, PSMG2, SEMA6B, DOP1B, CHIC1, ZNF195, FGF23, TLX3, MUC6, FLOT1, WDR24, NEDD8, NEDD8-MDP1, GMPR2, SPIN3, VPS35L, CRABP1, S100A1, PDCD6IP, LAMTOR3, CDCA2,
RAET1E, UNC13A, EIF4E, ALKBH4, CCDC186, SATL1, ZNF711, NLGN2, MEX3B, SLC48A1, DEPDC4, RIT2, ZNF785, CA9, NSMCE2, ULBP3, GPR78, AIPL1, CHST1, LYPD2, CATSPER4, MLH1, EPM2AIP1, SNX29, PIGU,
ALG8, POMP, SH2D3C, TGM3, ANGPT4, TNFSF10, SAPCD1, TRH, AK8, GPR132, SERINC2, FKRP, CLN8, ADIPOR1, TUBB8B, TFCP2, RAB6B, NDUFAF5, ESF1, ZFYVE1, AAMDC, AP2S1, ADSS2, GPKOW, ZBTB12,
EXPH5, TUBA4B, BLOC1S2, DNAJC21, SLPI, MAPK3, ASTL, MS4A4A, CDIPT, PKIG, SRRM4, FAM171A2, ZKSCAN4, HEPACAM, NEUROD1, PCDH17, MRPL51, PPP1R14B, EP300, CHRNB4, SPIN2A, SCYGR6, TCOF1, RAB36, EEF1AKMT2,
LEO1, PLEKHB1, NR2E1, MMACHC, KLHL33, XAGE3, RFX5, HSPBP1, EPPIN, EPPIN-WFDC6, DMTF1, PA2G4, RAX, HNRNPH3, KISS1R, AATF, RGS17, HAPSTR1, SLC6A17, HS3ST5, RING1, SYNE4, PGLYRP1, CPXM1, BLTP2,
KCNJ11, RTP3, GANC, MMAB, TCEAL8, CSNK1E, STMN2, ACVR2B, KLK11, CFAP58, SHFL, INCA1, PIK3R5, POLR3A, RPL12, LRSAM1, KRT79, NR4A1, S100A6, PDZK1IP1, TSPY8, TSPY4, TSPY9, CARMIL2, KRTAP10-4,
DRICH1, PRSS58, CPSF7, SDHAF2, NRIP3, BGN, TPD52L2, S100P, ELOVL1, LRCH1, KRIT1, MPP2, TMED1, SYT2, RAVER1, RAB30, IFNGR1, DAZ2, SPECC1, MAB21L4, CCT8, UBN1, LDLRAD1, SLC25A22, CD47,
AGPAT4, PARD6B, CES1, MAGOHB, RTL4, AUNIP, SWSAP1, NKX2-8, DPY19L2, KRT86, PIM2, SPTSSA, RMDN3, FAM220A, SMIM10L3, CYP51A1, NFE2, COPZ1, DPP3, BPIFB2, GKN1, CALY, RBM46, ALPK3, C1QB,
THRB, SLX1A, SLX1B, RNFT1-DT, ACO1, DLK2, APBB1, IL27RA, NIPSNAP1, SCAMP2, EPB42, LAMA5, SH3TC2, LARP6, DUSP13A, RHOC, MUCL3, OXT, SLC28A1, PLEKHA4, B4GALT2, PTPN5, UBXN7, CSRP1, CD300LF,
GEMIN7, NBPF20, KMT2C, TMEM204, TBC1D26, UPK3B, NR1H3, CHEK2, IFITM5, AP3M2, CLDN7, LAMB3, TBC1D1, DSN1, CHRNA2, ACVR1C, HS2ST1, SELENOF, WDR81, RPL17-C18orf32, FKBP10, P3H4, GRHL2, DNAH1, ZEB2,
TCEAL6, RNF152, CFAP20, SAP30L, PPP2R3C, CDH2, SZT2, MED8, ETFB, ANGPTL7, AFF2, HIGD2B, BBS4, PADI6, RARRES2, STYK1, MYLK2, TXNIP, AGBL4, ELAVL4, DENND1A, SEPSECS, LYAR, ZBTB49, VMP1,
USP34, ANG, RNF141, EIF3E, ZNF114, SDC1, KLHL30, MCHR1, SP7, STAT5A, DEK, SUPT4H1, RNF103-CHMP3, RENBP, MED12, MUC16, RASSF7, PLPP6, LIAS, FAAP100, ATP2A1, TUBB8, TREM2, DYNLT4, KCTD11,
TOX4, NUTM1, NOP10, USP26, RAB4B, SP8, ADAMTS20, BCL6B, PGM1, TBXT, TERF2, UBE2E2, DCTN3, COLGALT1, PLA2G2A, USP54, MCRIP1, CCNE1, NBPF15, HAX1, LEMD1, DAXX, ESR1, CHUK, ANGPT1,
RBL1, ATP8B3, TDRKH, VWA7, NMNAT2, IL13RA1, FYTTD1, ARF3, BTNL2, TGFBRAP1, TIRAP, NHEJ1, JRK, MYOT, SLC2A2, R3HDML, PSMB5, UROD, ZDHHC11B, TASP1, OR51D1, MMEL1, CYP3A7-CYP3A51P, PON2, NUTM2F,
PSMD12, RAMP1, TAGLN, ASXL1, CYP11B1, DNAAF11, SLCO5A1, YWHAE, RIIAD1, DBI, EGFL6, GPM6A, CDH5, LYPD3, MINK1, CPPED1, CCL11, IRF6, SNCA, AOC3, NDUFA6, STAT5B, NOL6, SYT15, PIRT,
DYRK1B, SMIM31, MORF4L1, SAMD1, TGM7, TSPYL5, MUC5B, CCDC54, MAP3K12, CD34, VAC14, KCNMB4, GRAMD2A, TMEM106B, INAFM2, WNK3, OR52W1, GRB2, SRSF1, KYAT1, ZNF683, NONO, CEP43, GNA12, CCT3,
KRTAP5-4, CADPS, KLF17, SOX15, ERCC2, FITM2, HECTD3, CR1, ATP12A, ENOX2, VAPB, SDE2, P3H3, XKR6, LSAMP, DKK3, TMEM88, UNC5CL, SIX5, ADAMTSL4, ITGB3BP, PHAF1, KDR, AP1S2, GPC1,
MAX, SHISAL1, GAD2, ADORA1, COL13A1, SCARF1, CD160, TH, TOX3, SIKE1, FOXP2, TAMALIN, ATAD2B, FXYD7, BIRC5, CADM1, RBM41, PTX3, PBDC1, PTH2, TELO2, ADRA2A, FRS3, TOMM6, TRIM63,
NPBWR2, ZNF703, UBE3C, SPOP, PSENEN, RRAGC, MAT2A, MAD2L2, PTPRCAP, NPC2, MLF1, PGAP3, ZBTB18, BAZ2A, HACL2, IFT25, GADD45B, RIPK2, TMEM41B, XCR1, DOK7, SERTAD3, CTAG2, SLC15A3, KBTBD4,
GMNN, BEX2, EPHA6, ANXA8L1, TSSK3, NAMPT, TXLNA, CLEC4M, FANCE, COQ5, MAP1LC3B, LILRA5, PVALEF, SLC41A3, DISC1, SURF4, ZFP62, KCTD10, UBE3B, VSIG2, NCBP3, CARD16, WDR44, ATXN1, CLCF1,
LILRB2, SFTPD, MRC2, MYO9A, RNF24, METTL1, TEX30, B4GALNT3, SHKBP1, PIP5K1C, DUSP28, BRWD1, PTGER4, EIF4A1, TEDC1, RBM39, FBN1, TMEM225, NDUFA11, SLC16A13, OTUD7B, WLS, NMT2, TMEM253, SYNGAP1,
POLGARF, ULK1, TNFSF14, ZNF888, PRICKLE1, PHGDH, ZNF784, GML, PSMC3, TRPM3, CDKN1B, NTRK3, CYP11B2, YAE1, GDF9, EPB41L3, SLC25A29, REEP6, S100A14, PNKP, NLRP4, PEA15, ERO1A, TNXB, MNMIP1,
PYGM, CA14, STX1B, LRRC49, PRPF31, TFPT, NCKAP5L, SOX10, COL4A4, IHH, ENTPD4, ST6GAL2, GYS1, PRSS12, VWF, SNX33, RUMY3, TMEM50B, PRMT5, KRTAP5-2, DUSP18, CAMK1, IRX5, PRKAA2, PLPP3,
ZBTB6, CERS6, IBTK, EFR3A, MAZ, PRKCZ, CSH2, CSH1, OR4F3, SEMA3B, FAM167A, FBL, TMEM114, KBTBD3, SYPL1, GPR155, PIKFYVE, NAA50, ATP6V1A, COL6A2, UCHL5, CCDC89, COL11A1, PPP1R9B, TMEM82,
PLXNC1, H2BC4, TSKS, ZIC2, KRTAP10-11, ANPEP, ADM2, POFUT3, PAGE3, MFGE8, YTHDF1, GRIN3A, NLRC5, GAL3ST3, TPM2, RORC, VKORC1, TBCK, LCN10, N4BP2L2, HDAC7, KIAA1614, SLC2A4, CCDC85A, CXXC1,
LAMP2, CDKL3, YWHAH, FMR1, TACR1, CASTOR2, OGFRL1, FIGNL2, RHEBL1, CYP4F12, ITGAX, GLYATL2, BAHD1, FLNC, PDE10A, KRTAP10-12, MLEC, TTC9, CCR7, MLXIPL, SCAF11, ANAPC10, TMEM265, GIMAP1, GIMAP1-GIMAP5,
TGIF1, JUP, RBMY1D, ARHGAP35, CA13, RBIS, SMIM18, AANAT, RRS1, ZKSCAN1, DDX23, PSMB11, FBXO32, NEMP1, USP48, GJC2, ZDHHC11, GALR2, SNUPN, CEP95, MT1M, SCN9A, NACAD, BCL3, AJM1,
CLK3, AP2A1, SDK2, KRTAP12-3, GPR6, CHCHD6, ZNF846, NRAS, HNF1B, C3, ADGRL1, WDSUB1, KLHL5, MBNL3, KRTAP5-7, CASKIN2, UBE2L5, INO80, HOXA7, TEX22, ALAD, ASIC4, TMEM81, MVB12A, BST2,
SLC9B2, SPTBN5, TRDMT1, BACC1, MEP1B, CORO7-PAM16, HEATR5A, OARD1, RNF175, HBA2, SLC17A1, HAUS6, KLHDC3, SCN10A, METAP1, APEH, CCDC182, LAMA4, TINAGL1, GDF7, OTOP3, CNOT1, MAP4K3, CENPE, ARHGEF19,
LY75-CD302, EPHA5, FOXP4, STRN4, RASSF2, MIS18A, GALP, WDR11, INPP4B, CD81, TUT1, PRDM8, TAS1R1, CLEC4F, AGRP, TTL, LRRN1, TECR, RDH5, SUGT1, TXNDC12, NIT1, PFDN2, FEM1B, RAB41,
EIF2A, CYP4F8, AK7, NPHP4, FLT3LG, CFP, SLC12A6, AGXT, PHETA2, GPR35, POU6F1, SPIRE1, OR2T2, TBX1, KIAA1755, NPIPA3, PACSIN2, PTGDS, MOSPD1, HSPA1A, BTBD3, ASPA, IFI27L2, WFDC8, PTK7,
PLXDC1, PTPN6, ALKBH6, SEMA4A, PLA2G2E, TPBGL, DCLRE1A, NHLRC2, PTPN21, HACD2, DUS4L, CBY2, DMRTA2, TNS4, PLEKHF1, ZNF16, SELENOM, SSBP2, TARP, MTARC2, IL17REL, MAPK11, TRIP6, ERVMER34-1, SLC17A6,
AP4M1, EDA2R, CBY3, MROH5, CLDND2, ZNF878, NEUROD2, AHCY, MAP3K1, ZBTB37, ZNF592, TGM6, SMIM29, ALKBH2, S1PR2, UPK2, ICMT, ZNF593, THAP7, CFAP97D1, VPS13B, SUN3, PKNOX1, CLEC18A, CENPF,
TMEM50A, RSRP1, RPL39, OR4E1, DEFB104A, SMAP1, RDH10, ZNF678, DHRS3, XAB2, PET100, CCND1, MTA3, DPH7, SRPX2, ZNF473, CACNA2D4, KIAA1191, COX10, TPP2, HIP1, PSME1, LGI2, ZNF106, TEAD4,
TMED3, GLOD5, ROPN1L, NPIPB13, BOK, YIPF6, KHSRP, KDM5B, NDRG4, AP1S1, OSTM1, PGCKA1, MYO16, VPS72, SLC6A5, PAFAH2, CRLF2, CGB3, OTUD5, RHBDF2, RND2, VAT1, CANX, RASD2, SETX,
LPCAT3, DPY30, YTHDC2, TBC1D24, MEF2D, EXOC3L1, CCDC148, PKP4, IPO8, DPCD, ABI1, DDIT4L, KLK1, DTX1, MCAM, GAL3ST1, TMEM135, POLR3G, SCN3B, COBL, CCER2, NISCH, SLC9A1, EIPR1, TEX101,
TMEM184A, FGFBP3, FHIT, GNL2, VKORC1L1, CCL1, OSBPL1A, USP37, CNOT9, LHFPL6, ANKIB1, GLMP, IL18BP, MSL1, ARMH1, FBLIM1, PYDC1, MAGEA4, HERPUD2, UTP6, CCDC88A, SPEGNB, WASHC5, RXRA, CD300C,
ENSA, CST9L, LHX9, CASZ1, MOGAT3, ITLN2, KRTAP2-3, SLC25A53, RBM11, DAGLA, RETREG3, SIRT6, ANKRD24, RLIM, PRDM12, ZDHHC15, SCFD2, CGB1, EEPD1, CHGA, CNOT3, ARGLU1, SYCP2, A3GALT2, FAM167B,
EXTL1, LRWD1, TBCB, PPP2R5A, GABARAPL2, NEK3, SOAT2, SMIM11, SIX6, CD244, SLC6A2, GNAT2, RAB11FIP5, DENND4B, ANXA7, BGLAP, PROX1, APBB1IP, GALNS, DRC5, NCBP2L, CCN5, C1QC, PNPLA1, ATP13A5,
RGL2, MPRIP, GPR88, SIGLEC12, NRXN2, CDCP1, NXF2, NOL9, LINC02610, AGTRAP, MTMR4, PPFIBP2, ASPHD1, ANKRD16, OXGR1, MDGA1, DAZ4, GAS2L2, KIF3C, SLC26A9, CALM2, FANCD2OS, RABEPK, ASPG, ATXN7L2,
ZNF320, CDH17, CTRL, DMKN, CCDC24, ZNF735, KDELR2, SBK1, NUP98, PGAP2, LHX5, NABP2, HLA-DPA1, NPY4R2, MTMR11, CADM3, USP4, HLF, ASPN, DDB1, CCL21, RALA, SLCO6A1, PFDN6, HARS1,
PYROXD2, ZIK1, MCTP1, RTN4RL2, ZW10, SSR2, CT45A10, CCNJ, BCAN, PEPD, STX18, XPC, LSM3, HMGB3, CAVIN1, CLPX, HSP90AA1, PIGZ, UBE2L6, APOE, SLC24A1, MZT2B, CHI3L1, H2AB1, SPACDR,
CRISPLD2, WDR38, SESN1, CEP57L1, TUBB2B, DERL1, TBC1D31, SRF, ANAPC4, ERG28, STARD3, CNDP2, OPALIN, RAB33B, EXD3, NOXA1, ZMYM5, MAMDC4, MAMSTR, MCRS1, SRPK3, LEPROTL1, PANO1, CEACAM1, OR10H4,
FGFBP1, PRKCB, BDNF, RUMY2, SPATA13, ADH5, PRR36, DHRS7, GANAB, IGLON5, FRA10AC1, ATL2, OR52M1, TUBB, ACBD6, DUSP10, IGSF21, FRY, ALPG, COL2A1, CTC1, GOLPH3L, TAPBP, LEP, GHRHR,
MTCH1, PACSIN3, PSD2, POTEB3, OR2B11, ARHGEF7, CD74, MORN2, DHX57, FAM117B, SLC25A2, TVP23C-CDRT4, POTEC, NIBAN2, EVPLL, ZNF749, FLRT3, DAB2IP, EGLN3, GARRE1, LPGAT1, HAND2, SSR4, CGB8, DNAJB12,
PTPRT, DUOX2, SAGE1, FBXL20, RMP64, TUFT1, B3GALNT1, MYL12B, SETSIP, CRYBB3, RHBDL2, RNF38, WASHC2A, HHIP, FTL, RAPH1, EDEM1, ANO10, BARHL1, ANKRD34B, ELF4, KRT36, TMEM255A, PLIN2, HTR1D,
PROCA1, CA7, PIP4K2B, CDK2AP1, KRT26, NUDT16, ABRAXAS2, RFX3, DHCR24, ADCK2, IMMT, BDH1, KRT1, SLC9A7, LILRA4, TRIM45, PLET1, RPL9, DUOXA2, PLXNB3, RGS7, SAMD11, SLC30A2, GRAMD1B, PPM1F,
KCNJ5, BPIFB3, TPTE2, TEX2, PEAR1, SEL1L, ATRN, ICE2, GINS1, ABHD12, RNASE4, LCN1, LILRA6, COX6C, TNFAIP8, MARK3, RAD54B, ZNF789, FCAMR, SERPINB10, OSBP2, THSD7B, NCAPD2, STAT3, IGSF22,
LHX6, SYSRN, NADK, IL6R, HCN4, PDE2A, RNF216, CACYBP, CETP, NSUN5, ANHX, MEGF9, IL38, PCCB, CNPPD1, DLGAP4, ZMAT5, TMEM108, SELENOK, GTF2H5, SERAC1, COPS3, GRB14, ENOPH1, HNRNPDL,
CLIP2, USP13, CDKN2B, RPUSD1, PERM1, NLRP2B, APLNR, TRIM40, RAB38, SMIM15, ARMCX2, HBG1, NPIPB2, DGKE, CHTF18, FAR2, CCL23, SHANK2, RANBP1, CCZ1B, ANO9, CCDC178, CLPTM1L, USP32, CST5,
TIMM21, ALKAL2, DLGAP3, ZNF623, UBR5, DENND5A, ENTPD2, HS3ST1, ENAH, ALX4, TBPL2, EIF3I, ATP2B1, RBMX, WDR25, VIL1, RAP1GAP2, GPR173, ZNF644, STN1, PCDH10, SLC1A6, IGFBPL1, TMCC3, ACKR5,
SHARPIN, TPSG1, BCOR, SPACA5, SNAI1, SPIB, CRNN, BNIPL, TMEM53, IL11, MGARP, HEATR3, SPARC, CCDC183, ATG12, MTX3, THBS4, OR56A3, ASXL2, MBIP, FXYD4, PRORP, TMEM126B, GNG10, GABRA3,
PRDX5, NPPA, TRPM5, GOLGB1, KISS1, CYP2A6, KLC4, FGF20, LRRFIP1, IDH3B, PRPF39, SMCO4, KCNH8, DUSP29, IL17RA, SH3GLB2, MYO1G, ITPKC, RBM8A, CBX1, ICAM3, ZNF324B, FABP3, ASPDH, JOSD2,
PAEP, GALNTL5, PTRH2, DOK2, SLC12A4, ADSS1, NYNRIN, HEG1, ADA2, PPP2R1B, GPR3, RPL29, RFPL2, KCNB1, SSC4D, LRP2, TEX13B, PLAG1, IPO13, SRRT, ERLIN1, SCML2, CCT7, IL24, ALS2CL,
LRP12, ARHGAP40, KMT5B, WNT10A, SNED1, LFNG, SLC25A14, KIF21A, ZNF652, SEC16B, EZH1, TMIE, SMU1, SFTPC, RAB39B, SSRP1, CFAP68, TSPAN18, TPTEP2-CSNK1E, PNRC1, PRB4, PLIN4, SSH3, PRSS56, VDAC3,
CALML3, INSIG2, GTSE1, HDHD2, PCDHB11, ARID4A, ARMH4, SERP2, RPRML, HES6, WFDC10B, ACAN, SCGB2A2, SH2D6, CLEC20A, KCNA1, DDAH1, MED24, UFD1, LRRC4B, LRRC4, DYNLL2, E2F8, ANGEL2, FYB2,
RPTN, GSTT2, SLC6A20, ZNF469, TCIRG1, PHKG1, PGR, TNNI1, SPATA21, SEMA4C, RBM47, SPATA31C2, STH, CCDC39, VCAN, OR8B12, GORASP1, CCL16, CLDN34, SEC14L3, TNNT2, H2AC19, MOV10, SPESP1-NOX5, OSR1,
PDXP, GRAMD1A, PPM1H, FN1, TBC1D2, OTX1, ALDH16A1, SLC35H1, P2RY4, STOX2, CDC27, CSRNP1, PPP1R3G, ZNF256, IL20, VPS52, RPS18, CITED4, TMEM44, PRDM4, ABCF1, HHIPL1, ACTG1, HR, CMTM5,
OSBPL8, EFHD2, LRFN4, ZC3H12D, HOXA10, HOXA10-HOXA9, AQP6, RTKN2, SYNRG, TCF23, SYT5, JADE2, DCP1A, PHKA2, QNG1, PIAS3, TIGD6, COLQ, LRRC42, NFKB1, CFAP97D2, SAA2, PHF1, TMEM18, IL15RA,
ZG16B, BRINP2, PDZD2, JTB, MUC2, SLC25A6, ZNF197, INPP5K, PTPRA, UBE3A, PPY, BRD10, UBIAD1, MCL1, TDRD10, HRC, FRMPD1, ZNF627, MFSD2B, VCX2, VCX3A, NOTCH2NLB, PSMA1, PDE3B, JOSD1,
TRAPPC14, NANOS2, PCGF1, HAUS7, MAP3K5, TRAF7, ATXN10, PTCD1, ATP5MF, ATP5MF-PTCD1, INPP5A, XPNPEP2, AQP7, SV2C, NFIL3, CGB2, NIM1K, TTC39B, SELL, FBXO5, IFITM1, TRA2B, PTGES2, DDX18, ZFC3H1,
CFAP92, FAM47E-STBD1, KANK3, BEST1, SLC35E1, LTBP3, CHRNA4, SPRY4, SETD5, MOGS, THAP12, HDAC5, MUC3B, COL9A2, TREM1, GDF2, FCF1, AREL1, RABL2A, ZDHHC5, CIB4, LMX1B, HACE1, TRPC5, FBF1,
RNF215, RPL36, PPM1L, PTK6, ADH1C, SEC22A, RHOD, COPB1, PEX13, ARFGEF1, PDLIM4, ZMAT4, ZNF300, BTBD7, BCAP29, DMRT3, MEX3A, PSPC1, ABL2, ANKS6, CEP57, CAMK2D, RNASE7, BCL10, GRM5,
LRBA, PHYHIPL, KNCN, DENND6A, DHX15, HNRNPLL, NFATC1, MAGEC2, STX4, SPG21, KCNIP4, AHNAK, HINT1, TMA7B, ZNF205, ICAM2, SDC4, XRCC4, EMC2, ZNF367, VPREB3, KCNMB3, SELENOT, PPCS, PTGES,
CASP1, NDUFA5, PRKACB, GGTLC3, KNDC1, MAT1A, TMEM70, ZFP57, EIF5A2, SKIDA1, TPRX1, NUP43, PCOLCE, GPR17, MCF2L, C1QTNF1, PDGFA, CFAP61, HEY1, ALKBH3, SPAM1, DPYSL2, PNMA2, IQCF6, CIMAP1B,
AGER, HNRNPCL4, ZNF883, SIN3A, AMFR, MIDN, BCAT1, SERPING1, LENG1, TRIM21, DUSP4, CD5, NDUFA2, COL18A1, CNTFR, INSM2, UQCRQ, PDE9A, RNF228, SOX1, RGL4, OLFM2, ADGRD1, SALL2, NOTCH3,
NPPC, GPAA1, ARHGAP36, FAT4, USP17L7, FAM9C, IMMP2L, TNFRSF10A, GPR20, XKR7, TMSB15C, GDPD3, ADAMTS9, EIF4E1B, SNCB, HSPG2, IGSF9, EOLA1, INHBC, IZUMO1, CDKN2A, PLIN3, PTCHD1, MRPL14, ZHX1,
NPFFR1, GH1, ASAP1, MARCHF6, PPIE, NFE2L3, TP53, FECH, SLC16A11, VSIG4, GVQW3, CPT1C, EML1, STK39, TNFRSF17, ADAM8, BCL2L12, CYP2U1, TBC1D3G, DUT-AS1, DCAF8L1, MPPED1, TLCD2, LCP2, SCML1,
ZFR2, DMRTC1, RIMS2, ZNF276, SERPINI1, PDCD10, MSL2, DIO3, NPLOC4, MMP14, PRSS2, KLF13, FXYD5, ATP2B4, GTSF1, IGF2, NDRG2, ACKR2, HIGD1A, SNRPD2, ZBTB42, PALM3, RETNLB, RAD23B, TMT1B,
MAPKAPK3, OAT, CCDC92, PSG8, MBD5, PARD6A, OPRD1, CLVS1, PLA2R1, NUP58, CSNK1D, SLC7A10, POMGNT1, KCNIP2, MRPL11, PELI3, ZMYM3, POLE3, MYMK, TMTC4, VPS37C, CCDC197, AMZ2, XAGE1A, FRMPD3,
GJB4, IP6K1, SYS1, MNT, GNB1L, RTL10, TOE1, CSMD3, MOSMO, FBRSL1, PRR33, SRD5A2, WDR48, ACAA1, SLC1A7, MGAM2, STAC3, VAMP2, VPS41, CDH20, TRABD, TENT5D, REL, TMX2, MED19,
TSLIG3A, SFXN4, PLS1, HJV, SLC39A5, SSX1, KIF14, TMED6, ATAT1, CAPN11, USB1, ZBTB41, OR10G6, LHFPL7, ZNF563, CAMK2A, NAV1, CD164L2, TTC28, SIGIRR, R3HDM1, ZRANB3, RBM15, MFSD12, MAPDA

Link: https://ncbi.nlm.nih.gov/gene/127396
